# Echovirus 9 strain Barty polymerase

Organism: Homo sapiens
Source: Enrichr library Virus-Host PPI P-HIPSTer 2020
Set type: human proteins that interact, or are predicted to interact, with a virus or viral protein
Resource: http://phipster.org/

Genes (60):
ACBD7, ACTN1, APP, AR, BAG3, BRCA1, CAND1, CD55, CD8A, CDK2, CTNNB1, CUL1, CUL3, CUL5, CXADR, EGFR, ELAVL1, ESR1, GRB2, GSK3B, H2AC1, H2AC11, H2AC12, H2AC14, H2AC18,
H2AC20, H2AC25, H2AC4, H2AC6, H2AC7, H2AJ, H2AX, H4C1, HBM, HSPA4, ING2, NPM1, PLS3, POU2F1, PSMD1, SFN, SKP1, SMARCA5, SNX6, SQSTM1, STAT3, SUMO2, TAP2, TCERG1, TERF2,
TP53, TRIB3, UBC, VCP, YWHAB, YWHAE, YWHAG, YWHAH, YWHAQ, YWHAZ
